Organism: Aspergillus nidulans FGSC A4
Source: Gene Ontology annotations
Aspect: molecular function
Evidence codes: IBA biological aspect of ancestor; IEA electronic annotation

Genes annotated directly (1):
- ANIA_03472 (uncharacterized protein): enables, IBA

Genes annotated directly: enables, IEA (32):
- ANIA_00771
- pxa1
- ANIA_08344
- atrA (protein kinase MEC1)
- ANIA_05194 (putative ATP-dependent permease ADP1)
- ANIA_04091
- ANIA_04749
- ANIA_01014
- ANIA_03556 (uncharacterized protein)
- ANIA_01174 (uncharacterized protein)
- ANIA_06237
- ANIA_09342
- ANIA_03952
- ANIA_03329 (uncharacterized protein)
- ANIA_06369
- ANIA_08892
- atm1
- ANIA_09344 (uncharacterized protein)
- hmt1 (protein HMT1)
- atrD
- atrB
- ANIA_03608
- ANIA_11218 (uncharacterized protein)
- atrC
- mdr2 (ATP-binding cassette permease mdr2)
- atrF (ABC drug exporter AtrF)
- ANIA_08812
- ANIA_10949
- ANIA_03247 (uncharacterized protein)
- ANIA_06436 (uncharacterized protein)
- ANIA_00404
- ANIA_08813

Genes annotated directly: enables, IBA; IEA (12):
- ANIA_01240 (uncharacterized protein)
- ANIA_07879 (uncharacterized protein)
- ANIA_07676
- ANIA_07839 (uncharacterized protein)
- ANIA_00225
- ANIA_00015 (uncharacterized protein)
- ANIA_06779
- ANIA_08957
- ANIA_06443
- ANIA_07272 (uncharacterized protein)
- ANIA_07729
- ANIA_08150 (uncharacterized protein)

GO term: ABC-type transporter activity
Primary active transporter characterized by two nucleotide-binding domains and two transmembrane domains. Uses the energy generated from ATP hydrolysis to drive the transport of a substance across a membrane.
Identifier: GO:0140359
Synonyms: ABC transporter; ABC-type efflux permease activity; ABC-type efflux porter activity; ABC-type transmembrane transporter activity; ABC-type uptake permease activity; ATP binding cassette transporter
Parent terms: is a ATPase-coupled transmembrane transporter activity
Child terms with annotated genes: ABC-type phytochelatin transporter activity (1); ABC-type azole transporter activity (16)
